Organism: Homo sapiens
Source: Enrichr library Rummagene transcription factors
Set type: gene sets mined from supplementary tables of open-access papers
Resource: https://rummagene.com/

Genes (67):
H3-3A, NCOA2, KMT2D, MAML1, CASP2, BAZ1B, SOX9, DOT1L, RARA, CBFA2T2, MECP2, PHF8, SP1, CTNNB1, PHF21A, BAZ2A, USF1, SPEN, NCOR1, SMAD2, RBM14-RBM4, MAML3, ATXN7, MED12, UBR5,
USP22, SIRT1, NCOA6, KMT2A, ARNT, EP400, RBBP5, PAXIP1, DDX17, EP300, JMY, SERTAD2, BPTF, SETD1B, CREBBP, H3-5, HDAC2, TCF3, KMT2C, RB1, TAF4, PRRC2A, KPNA2, ABL1, NCOA3,
TRRAP, GSE1, REL, HCFC1, SIN3A, KDM6A, NSD1, ZNF8, KAT6A, WDR5, RBM14, MDM2, TAF1, RERE, KANSL1, TAF1L, TADA2A

Gene list: PMC6815046-13073 2019 678 MOESM3 ESM.xlsx-KMT2A-Unnamed 0 KMT2A
Study: PMC6815046
